Set: transition metal ion transport
Species: Homo sapiens
Database: Harmonizome dataset GO Biological Process Annotations 2025
Description: The directed movement of transition metal ions into, out of or within a cell, or between cells, by means of some agent such as a transporter or pore. A transition metal is an element whose atom has an incomplete d-subshell of extranuclear electrons, or which gives rise to a cation or cations with an incomplete d-subshell. Transition metals often have more than one valency state. Biologically relevant transition metals include vanadium, manganese, iron, copper, cobalt, nickel, molybdenum and silver. (Gene Ontology, GO_0000041)
Link: http://amigo.geneontology.org/amigo/term/GO:0000041
Set type: biological process
Association: gene-biological process associations from curated gene annotations
Measurement: association by literature curation

Genes (32):
- ATOX1 (antioxidant 1 copper chaperone)
- ATP2C1 (ATPase secretory pathway Ca2+ transporting 1)
- ATP2C2 (ATPase secretory pathway Ca2+ transporting 2)
- ATP7A (ATPase copper transporting alpha)
- ATP7B (ATPase copper transporting beta)
- COX17 (cytochrome c oxidase copper chaperone COX17)
- CUTC (cutC copper transporter)
- FTH1 (ferritin heavy chain 1)
- LTF (lactotransferrin)
- MELTF (melanotransferrin)
- MT3 (metallothionein 3)
- SLC11A1 (solute carrier family 11 member 1)
- SLC11A2 (solute carrier family 11 member 2)
- SLC30A1 (solute carrier family 30 member 1)
- SLC30A10 (solute carrier family 30 member 10)
- SLC30A5 (solute carrier family 30 member 5)
- SLC30A6 (solute carrier family 30 member 6)
- SLC30A8 (solute carrier family 30 member 8)
- SLC30A9 (solute carrier family 30 member 9)
- SLC31A1 (solute carrier family 31 member 1)
- SLC31A2 (solute carrier family 31 member 2)
- SLC39A13 (solute carrier family 39 member 13)
- SLC39A2 (solute carrier family 39 member 2)
- SLC39A5 (solute carrier family 39 member 5)
- SLC39A8 (solute carrier family 39 member 8)
- SLC41A2 (solute carrier family 41 member 2)
- TF (transferrin)
- TFR2 (transferrin receptor 2)
- TFRC (transferrin receptor)
- TMEM165 (transmembrane protein 165)
- TRPM7 (transient receptor potential cation channel subfamily M member 7)
- TTYH1 (tweety family member 1)
